17483324-Table1
Homo sapiens, Harmonizome dataset GeneSigDB Published Gene Signatures

Study: PMID:17483324
Link: http://genesigdb.org/genesigdb/signaturedetail.jsp?signatureId=17483324-Table1
Set type: PubMedID
Association: gene-PubMedID associations by PubMedID of publication reporting gene signature
Measurement: association by data aggregation

Genes (81):
- COL4A2 (collagen type IV alpha 2 chain)
- LRP1 (LDL receptor related protein 1)
- CXCL1 (C-X-C motif chemokine ligand 1)
- INHBA (inhibin subunit beta A)
- ABCG1 (ATP binding cassette subfamily G member 1)
- TGFB2 (transforming growth factor beta 2)
- BDNF (brain derived neurotrophic factor)
- COL2A1 (collagen type II alpha 1 chain)
- IER3 (immediate early response 3)
- DKK3 (dickkopf Wnt signaling pathway inhibitor 3)
- TGFA (transforming growth factor alpha)
- GABRA1 (gamma-aminobutyric acid type A receptor subunit alpha1)
- TAGLN (transgelin)
- IFI27 (interferon alpha inducible protein 27)
- MX1 (MX dynamin like GTPase 1)
- F2RL2 (coagulation factor II thrombin receptor like 2)
- SDC4 (syndecan 4)
- MCM7 (minichromosome maintenance complex component 7)
- CNN1 (calponin 1)
- CLIP3 (CAP-Gly domain containing linker protein 3)
- ADM (adrenomedullin)
- FILIP1 (filamin A interacting protein 1)
- ICAM1 (intercellular adhesion molecule 1)
- OLFML3 (olfactomedin like 3)
- NUAK1 (NUAK family kinase 1)
- ITM2B (integral membrane protein 2B)
- GADD45A (growth arrest and DNA damage inducible alpha)
- CTSB (cathepsin B)
- CXCL6 (C-X-C motif chemokine ligand 6)
- FAT1 (FAT atypical cadherin 1)
- P3H2 (prolyl 3-hydroxylase 2)
- FTH1 (ferritin heavy chain 1)
- RELB (RELB proto-oncogene, NF-kB subunit)
- IL6 (interleukin 6)
- NPC2 (NPC intracellular cholesterol transporter 2)
- FBN1 (fibrillin 1)
- PDLIM3 (PDZ and LIM domain 3)
- EDIL3 (EGF like and discoidin domains 3)
- IGF2R (insulin like growth factor 2 receptor)
- TMEM45A (transmembrane protein 45A)
- ABI3BP (ABI family member 3 binding protein)
- CXCL8 (C-X-C motif chemokine ligand 8)
- MEFV (MEFV innate immunity regulator, pyrin)
- CREB3L1 (cAMP responsive element binding protein 3 like 1)
- CCL11 (C-C motif chemokine ligand 11)
- IGFBP7 (insulin like growth factor binding protein 7)
- CUX1 (cut like homeobox 1)
- IFI6 (interferon alpha inducible protein 6)
- CDKN1A (cyclin dependent kinase inhibitor 1A)
- DMD (dystrophin)
- USF1 (upstream transcription factor 1)
- APOE (apolipoprotein E)
- ASAH1 (N-acylsphingosine amidohydrolase 1)
- VCAN (versican)
- COL6A1 (collagen type VI alpha 1 chain)
- UCP2 (uncoupling protein 2)
- IGFBP3 (insulin like growth factor binding protein 3)
- CLU (clusterin)
- SMTN (smoothelin)
- NNAT (neuronatin)
- TNFRSF21 (TNF receptor superfamily member 21)
- NDRG4 (NDRG family member 4)
- FUCA1 (alpha-L-fucosidase 1)
- FABP4 (fatty acid binding protein 4)
- ADA (adenosine deaminase)
- SERPINE2 (serpin family E member 2)
- ACSF2 (acyl-CoA synthetase family member 2)
- QSOX1 (quiescin sulfhydryl oxidase 1)
- CDH2 (cadherin 2)
- TACSTD2 (tumor associated calcium signal transducer 2)
- CPE (carboxypeptidase E)
- SLCO1A2 (solute carrier organic anion transporter family member 1A2)
- ASS1 (argininosuccinate synthase 1)
- HLA-C (major histocompatibility complex, class I, C)
- TNFAIP3 (TNF alpha induced protein 3)
- ITGA3 (integrin subunit alpha 3)
- IL32 (interleukin 32)
- NPPB (natriuretic peptide B)
- LAMC2 (laminin subunit gamma 2)
- CADM1 (cell adhesion molecule 1)
- TSPAN2 (tetraspanin 2)
